Organism: Homo sapiens
Source: Harmonizome dataset GeneRIF Biological Term Annotations
Set type: biological term
Association: gene-biological term associations from literature-supported statements describing functions of genes
Measurement: association by literature curation

Genes (19):
- BCL2L1 (BCL2 like 1)
- CYP11A1 (cytochrome P450 family 11 subfamily A member 1)
- DHH (desert hedgehog signaling molecule)
- ESR2 (estrogen receptor 2)
- HP (haptoglobin)
- IHH (Indian hedgehog signaling molecule)
- KREMEN1 (kringle containing transmembrane protein 1)
- KREMEN2 (kringle containing transmembrane protein 2)
- LRP5 (LDL receptor related protein 5)
- LRP6 (LDL receptor related protein 6)
- NF1 (neurofibromin 1)
- NF2 (NF2, moesin-ezrin-radixin like (MERLIN) tumor suppressor)
- NOTCH1 (notch receptor 1)
- NRG1 (neuregulin 1)
- NTF3 (neurotrophin 3)
- SHH (sonic hedgehog signaling molecule)
- SLC6A3 (solute carrier family 6 member 3)
- SUCLG1 (succinate-CoA ligase GDP/ADP-forming subunit alpha)
- WNT1 (Wnt family member 1)

Set: scs
